GO term: sterol O-acyltransferase activity
Species: Mus musculus
Database: Gene Ontology annotations
Description: Catalysis of the reaction: a long-chain fatty acyl-CoA + a sterol = a sterol ester + CoA.
Identifier: GO:0004772
Parent terms: is a acyltransferase activity, transferring groups other than amino-acyl groups
Child terms with annotated genes: cholesterol O-acyltransferase activity (3)
Aspect: molecular function
Evidence codes: IDA direct assay; IEA electronic annotation; ISO sequence orthology; ISS sequence or structural similarity

Genes annotated directly (2):
- Soat1 (sterol O-acyltransferase 1): enables, IDA PMID:15845870; IEA; ISO; ISS
- Soat2 (sterol O-acyltransferase 2): enables, IDA PMID:9756919; IEA; ISS; ISO

Further genes annotated to more specific terms (1):
Acat1
